Organism: Dictyostelium discoideum
Source: Gene Ontology annotations
Aspect: molecular function
Evidence codes: IBA biological aspect of ancestor; IEA electronic annotation; ISS sequence or structural similarity

Genes annotated directly (3):
- aspS1: enables, IEA; IBA
- aspS2: enables, IEA; IBA
- maspS: enables, IEA; ISS; IBA

GO term: aspartate-tRNA ligase activity
Catalysis of the reaction: ATP + L-aspartate + tRNA(Asp) = AMP + diphosphate + L-aspartyl-tRNA(Asp).
Identifier: GO:0004815
Synonyms: aspartyl-tRNA synthetase activity
Parent terms: is a aminoacyl-tRNA ligase activity
